Transcription factor: SOX1 (SRY-box transcription factor 1)
Species: Homo sapiens
Database: ChEA3 tissue library, innate immunity
Content: genes co-expressed with the factor in samples of this tissue

Co-expressed genes (300):
ZIC1, GPM6B, PFN2, CDH2, KIF21A, VANGL2, DDAH1, PAX3, RFX4, CTNND2, KIAA1549L, SOX11, MAP6, SLC35F1, SEMA6A, MAPK10, POU3F3, FAM171A1, POU3F2, GRIA1, TCAF1, GRIA4, FEZ1, PTPRD, TUBB2B,
POU3F4, IRX2, HTATSF1, RCN2, FNBP1L, DCLK2, ABI2, NPAS3, ADGRB3, PTN, MAGI1, KIAA0408, FIBIN, SCHIP1, CRISPLD1, CACHD1, MYH10, NEO1, NUDT11, GRIA3, PPFIA2, RUNX1T1, SOX9, CRMP1, NFIA,
DPP10, WNT3, MEGF10, ANK2, MN1, DACH1, GPR161, PDZRN3, SLAIN1, MAP9, LRRN1, ZIC2, STOX2, HMGN1, NMNAT2, ELAVL2, GOLGA2P10, NOVA1, WNT7A, MEX3A, SNAP91, ROBO2, AUTS2, ZIC4, ST8SIA1,
RBFOX2, SYT11, DZIP1, RCN1, NAP1L3, NDRG4, RP3-403A15.5, KIF3A, GPM6A, SGCB, ARHGAP21, SNCAIP, ZIC3, ZNF536, MYEF2, PAK3, KIF5A, USP22, CRB2, IGDCC4, CASK, NREP, CXADR, RCOR2, NLGN4X,
SMARCA1, SDK1, TMEM178B, MORN4, MAP2, CBX1, PHF21B, EBF2, SERTAD4, PAM, JAM2, ST8SIA2, CHL1, FGF11, MID1, CD24, CCDC102B, DPYSL3, TFAP2B, DCX, LDB2, GNG2, ROBO1, MTURN, RGMB,
FAT3, B3GALNT1, NHLH2, KIF5C, DCLK1, ARHGEF25, EFNB3, KIAA1549, NOVA2, TJP1, SOBP, RAB6B, FZD3, ADGRL2, TMEFF1, ADGRL3, TMEM35A, TTC3, TMEM47, DAB1, PCDHB2, TMEM132C, ID4, PPP1R3C, CASTOR3P,
DYNC1LI2, NFIB, LRRC4C, RP11-382A20.3, CBY1, PNMA2, EFNB2, ANKRD50, HSDL1, LRP4, NADK2, NES, CACNA2D1, PNMA8A, NEUROG2, CASD1, SORBS1, PEG3, MAGEF1, PCDHB10, PPP1R9A, FIGN, EN1, ZNF711, CPE,
NOL4, BEX1, CSRNP3, PCDH7, WNK3, PDE9A, SALL2, TAGLN3, CNN3, CLIP3, NCAM2, PGAP4, TSPAN5, GPRASP1, IL17RD, NOS1AP, SOX4, PJA1, SPTBN1, LRRC7, EBF3, NRG3, NDFIP1, DBN1, CTNNA2,
CPLX2, NLGN3, PTPN21, MBOAT2, DLG5, FABP7, PCDH10, FSTL5, NTM, SIX2, CFDP1, CNTN1, SV2A, TOX3, EPB41L4B, ASXL3, FAM171B, NAP1L1, RAB3C, PCDHGB6, DENND2A, CDO1, DPYSL5, NCAN, IRX1,
PGAP1, LSM14A, NSG2, TCEAL4, MAP1B, RFX3, PPP2R2B, AGAP1, ELMOD1, NUDT3, PCDHGB7, NR2F2, NAP1L2, KIF3C, RUFY3, PARD3B, SYT1, ADCYAP1R1, TRIM9, TUSC3, KCNQ2, ZNF423, RBFOX1, SEPTIN3, BOC,
DLG2, ABAT, MCF2L, ADCY1, KLC1, PIP4K2B, NYAP1, DIRAS1, AKAP6, KIF26B, MSL1, NRXN1, SCRN1, KLHDC8A, FLRT3, GLI3, MAGI3, ZNF532, CNTNAP2, KAZN, LYPD1, DLG3, RND2, ATP1A2, SCD5,
LRRN3, TENM3, TRIM2, SCN3A, ARK2C, NRCAM, TRAM1L1, GRIA2, SRGAP3, APLP1, NEUROD6, PRR36, NUDT10, TMEFF2, ADCYAP1, AFDN, POU4F1, NINL, ENAH, LRP2, TUB, CCDC184, CETN2, ZNF608, AKT3
